positive regulation of transcription by transcription factor localization
Drosophila melanogaster, Gene Ontology annotations

Any process that activates or increases the frequency, rate or extent of DNA-dependent transcription using a mechanism that involves the localization of a transcription factor.

Identifier: GO:0061586
Parent terms: is a intracellular protein localization; is a positive regulation of DNA-templated transcription
Aspect: biological process
Evidence codes: IPI physical interaction

Genes annotated directly (2):
- rictor (rapamycin-insensitive companion of Tor): involved in, IPI with Lst8 (has input Myc) PMID:25999153
- Lst8 (Lst8): involved in, IPI with rictor (has input Myc) PMID:25999153
